Relations of Homo sapiens ZNF662 in curated interaction databases, through Pathway Commons

ZNF662 interacts with CTNNA3 (IntAct/BioGRID) [PMID 32296183]; EPHA1 (IntAct) [PMID 31413325]; H1-3 (IntAct/BioGRID) [PMID 26186194, 28514442, 33961781]; HUNK (IntAct) [PMID 35914814]; MDFI (IntAct/BioGRID) [PMID 32296183]; NDEL1 (IntAct/BioGRID) [PMID 31413325, 32296183]; RSPH1 (IntAct) [PMID 35914814]; TRAF1 (IntAct/BioGRID) [PMID 25416956]; TRAF2 (IntAct/BioGRID) [PMID 25416956].